microtubule motor activity
Homo sapiens, Harmonizome dataset GO Molecular Function Annotations 2015

Catalysis of movement along a microtubule, coupled to the hydrolysis of a nucleoside triphosphate (usually ATP). (Gene Ontology, GO_0003777)

Link: http://amigo.geneontology.org/amigo/term/GO:0003777
Set type: molecular function

Genes (75):
- DNAH10 (dynein axonemal heavy chain 10)
- KIFC2 (kinesin family member C2)
- KLC2 (kinesin light chain 2)
- KLC1 (kinesin light chain 1)
- KIF16B (kinesin family member 16B)
- KIF21B (kinesin family member 21B)
- STARD9 (StAR related lipid transfer domain containing 9)
- KIF2B (kinesin family member 2B)
- DNALI1 (dynein axonemal light intermediate chain 1)
- DNAH8 (dynein axonemal heavy chain 8)
- KIF15 (kinesin family member 15)
- KIF20A (kinesin family member 20A)
- KIF7 (kinesin family member 7)
- KIF13B (kinesin family member 13B)
- DYNC1I1 (dynein cytoplasmic 1 intermediate chain 1)
- DYNLRB1 (dynein light chain roadblock-type 1)
- SMC1A (structural maintenance of chromosomes 1A)
- KIF19 (kinesin family member 19)
- DNAH3 (dynein axonemal heavy chain 3)
- KLC4 (kinesin light chain 4)
- KIF27 (kinesin family member 27)
- DNAH7 (dynein axonemal heavy chain 7)
- KIF18B (kinesin family member 18B)
- KIF14 (kinesin family member 14)
- KIF4A (kinesin family member 4A)
- DNAH12 (dynein axonemal heavy chain 12)
- KIF25 (kinesin family member 25)
- KIF2C (kinesin family member 2C)
- KIF11 (kinesin family member 11)
- KIF21A (kinesin family member 21A)
- DYNC2H1 (dynein cytoplasmic 2 heavy chain 1)
- KIF1B (kinesin family member 1B)
- DNAH6 (dynein axonemal heavy chain 6)
- KIF13A (kinesin family member 13A)
- DNAH5 (dynein axonemal heavy chain 5)
- APPBP2 (amyloid beta precursor protein binding protein 2)
- DNAI2 (dynein axonemal intermediate chain 2)
- KIF23 (kinesin family member 23)
- DNAH14 (dynein axonemal heavy chain 14)
- KIF3C (kinesin family member 3C)
- DYNC1LI2 (dynein cytoplasmic 1 light intermediate chain 2)
- KIF4B (kinesin family member 4B)
- SMC3 (structural maintenance of chromosomes 3)
- KIF24 (kinesin family member 24)
- KIF12 (kinesin family member 12)
- KIF6 (kinesin family member 6)
- KIF3B (kinesin family member 3B)
- KIFC3 (kinesin family member C3)
- KIF5A (kinesin family member 5A)
- KIF26A (kinesin family member 26A)
- KIF1A (kinesin family member 1A)
- KIF5C (kinesin family member 5C)
- DNAH2 (dynein axonemal heavy chain 2)
- DYNC1I2 (dynein cytoplasmic 1 intermediate chain 2)
- KIF9 (kinesin family member 9)
- KIF17 (kinesin family member 17)
- KIF26B (kinesin family member 26B)
- DYNLRB2 (dynein light chain roadblock-type 2)
- DYNC1LI1 (dynein cytoplasmic 1 light intermediate chain 1)
- DYNC1H1 (dynein cytoplasmic 1 heavy chain 1)
- DNHD1 (dynein heavy chain domain 1)
- KIF20B (kinesin family member 20B)
- DNAH1 (dynein axonemal heavy chain 1)
- KLC3 (kinesin light chain 3)
- CENPE (centromere protein E)
- KIF22 (kinesin family member 22)
- KIF2A (kinesin family member 2A)
- BBS4 (Bardet-Biedl syndrome 4)
- KIF5B (kinesin family member 5B)
- KIF1C (kinesin family member 1C)
- DNAH11 (dynein axonemal heavy chain 11)
- DNAH9 (dynein axonemal heavy chain 9)
- KIF3A (kinesin family member 3A)
- KIF18A (kinesin family member 18A)
- KIFC1 (kinesin family member C1)
